Gene set: TG(22:0/20:5(5Z,8Z,11Z,14Z,17Z)/18:3(6Z,9Z,12Z))
Species: Homo sapiens
Database: Harmonizome dataset HMDB Metabolites of Enzymes
Link: http://www.hmdb.ca/metabolites/HMDB46917
Set type: metabolite
Association: protein-metabolite associations by manual literature curation
Measurement: association by literature curation

Genes (34):
- APOA1 (apolipoprotein A1)
- APOA4 (apolipoprotein A4)
- APOA5 (apolipoprotein A5)
- APOB (apolipoprotein B)
- APOC3 (apolipoprotein C3)
- APOE (apolipoprotein E)
- CD36 (CD36 molecule (CD36 blood group))
- CEL (carboxyl ester lipase)
- CES1 (carboxylesterase 1)
- CETP (cholesteryl ester transfer protein)
- CPT1A (carnitine palmitoyltransferase 1A)
- CPT1B (carnitine palmitoyltransferase 1B)
- CPT2 (carnitine palmitoyltransferase 2)
- DGAT1 (diacylglycerol O-acyltransferase 1)
- DGAT2 (diacylglycerol O-acyltransferase 2)
- LIPA (lipase A, lysosomal acid type)
- LIPC (lipase C, hepatic type)
- LIPE (lipase E, hormone sensitive type)
- LIPF (lipase F, gastric type)
- LIPG (lipase G, endothelial type)
- LPL (lipoprotein lipase)
- MGLL (monoglyceride lipase)
- MOGAT1 (monoacylglycerol O-acyltransferase 1)
- MOGAT2 (monoacylglycerol O-acyltransferase 2)
- MOGAT3 (monoacylglycerol O-acyltransferase 3)
- MTTP (microsomal triglyceride transfer protein)
- P4HB (prolyl 4-hydroxylase subunit beta)
- PLB1 (phospholipase B1)
- PNLIP (pancreatic lipase)
- PNLIPRP1 (pancreatic lipase related protein 1)
- PNLIPRP2 (pancreatic lipase related protein 2 (gene/pseudogene))
- PNPLA3 (patatin like domain 3, 1-acylglycerol-3-phosphate O-acyltransferase)
- PNPLA4 (patatin like domain 4, phospholipase and triacylglycerol lipase)
- SLC27A1 (solute carrier family 27 member 1)
